microRNA set: regulation of tumor necrosis factor biosynthetic process
Species: Homo sapiens
Database: miEAA, miRPathDB GO Biological process mature

microRNAs (1):
hsa-miR-4495
